# N-acetylglucosaminyldiphosphodolichol N-acetylglucosaminyltransferase activity

Organism: Sus scrofa
Source: Gene Ontology annotations
Aspect: molecular function
Evidence codes: IEA electronic annotation

Catalysis of the reaction: UDP-N-acetyl-D-glucosamine + N-acetyl-D-glucosaminyl-diphosphodolichol = UDP + N,N''-diacetylchitobiosyldiphosphodolichol.

Genes annotated directly (1):
- ALG13 (ALG13 UDP-N-acetylglucosaminyltransferase subunit): enables, IEA

Identifier: GO:0004577
Parent terms: is a acetylglucosaminyltransferase activity
